Organism: Homo sapiens
Source: ChEA3 tissue library, endocrine glands
Content: genes co-expressed with the factor in samples of this tissue

Co-expressed genes (300):
ZNF146, GNG12, EXT2, TRIM9, PTGER2, ABCF2, ZNF700, DCAF15, RBL1, SRPK2, RBBP8, DAGLA, PEX14, DTL, KLHL25, SHOX2, DAPK3, NOP9, ZNF823, FAM111B, SENP1, ZNF398, H4C14, PSMD8, MAGEA1,
EIF4H, PVR, MCM7, PRKAG2, LEMD3, CBFB, SDCBP, MAGEA9B, RP4-814D15.1, ATAD2, RP11-272L13.4, C10orf90, MAGEA12, TRIP6, PTBP3, CRYZP1, MASTL, AK4, MYH13, RPS6KA3, NCAPG2, SUCLA2P2, MTPN, ZNF787, CCNE2,
DYRK3, RAD23B, H2AC15, FUBP1, PES1, RP11-507K12.1, SOCS4, PCSK1, CCDC136, H2AC16, E2F1, SET, PTGS2, RCOR1, RP3-407E4.4, TICRR, DUTP2, ZNF367, EGFL6, GPR3, VMA21, SLC9A6, NUP205, LAMP2, RALGAPA1P1,
BAZ1B, ELL, ANKRD17, KIRREL1, CHD8, NUP133, MAGEC2, ZBTB11, MAK16, ZNF441, SPIRE1, MMP16, TOP3A, ZNF324, RBM24, DMRTA1, TIPARP, YWHAG, TET1P1, ZBTB10, KRT18P54, CD70, SGPP1, ARRDC3, NCR3LG1,
GNAT3, GPNMB, HASPIN, CDH24, BATF3, TSPAN8, H2BP1, KLF10, TMEM201, KRT12, XRCC3, TWSG1, C4orf46, H4C4, FERMT2, TYW1B, RP11-959I15.1, ZNF622, OTOGL, ZNF887P, ARRDC4, DSCR4, MCM10, USP1, RAD17P2,
CKS1BP3, H3C3, RNGTT, RAB9BP1, PAICSP1, LBP, ZSWIM4, PPP1R3C, HNRNPA1P29, NUP58, EREG, PPP1R8, HECTD2, RP11-406H23.5, MAD2L2, MKLN1, CDKN2AIP, ZNF627, SLC19A2, RP11-30H9.1, MCM2, AC073091.2, AMD1, OCLM, RP11-225N10.3,
DOHH, NCAPH2, DNAJA2, CCL26, CAP1, ULBP3, EZH2, ZNF653, CXCL2, UBE2M, ZSCAN20, URB2, MRPS18BP2, CDK2, ZNF420, CHAF1A, CDC6, ATP6V1B2, EFL1P2, H2BC17, YES1, CDC25A, REPIN1, TRMT61A, ALYREF,
RP11-272L13.2, RP11-114M5.1, RPSAP13, NF1P4, RFC5, SLC6A8, CDCA4, RP11-673E1.3, STX19, YWHAZ, ZNF184, HACD2, MAPKAPK2, POLA1, KCTD4, H2AC11, HTRA2, RP11-1070B7.2, PTAR1, PI4K2A, CXADR, SERPINB2, ZNF136, TLCD3A, KPNA4,
AC023128.2, MARCKS, DONSON, YBX1, ZNF410, ARFIP1, NAMPTP1, HAPLN1, NEMP1, HBS1L, GPR15, NUP153, RP11-330M2.4, CTBP2P8, RP11-560A7.1, CSTF2T, ZSCAN21, CFHR3, ZNF695, RRN3, CEND1, CELF1, NAA50, RBM27, MTCL3,
ZNF155, SEMA3C, BAZ1A, TBX15, RP11-39C10.1, EPHA5, DDX20, FAP, CAVIN1, H2AC18, GCNT1P2, ZBTB6, CDC42, RAD18, GET3, CLDND1, ARL13B, ARF1P3, AP1S2, OBP2A, NCS1, NAMPT, SLC39A14, RRAGD, CTD-2269E23.2,
HMGB1P14, OR2L1P, PHTF2, HES4, H2AC14, MDFIC, MUL1, ERCC6L, TFRC, TIFA, B3GLCT, RAB8B, DAZAP1, C5orf34, ZHX1-C8orf76, RP11-498E11.2, NXT2, SLC35A2, ZBTB9, ARL5B, UBE3C, NFYA, H3C7, PLEKHF2, TMEM38B,
RP11-235P11.1, MAST2, CTD-2006C1.10, H2AC7, MTND4P32, ST6GALNAC4, OXSR1, E2F3, RP11-74D7.1, TNPO2, MAGEA2B, XPO6, CTDSPL2, CPD, SURF4, B3GNT5, PPP1R12A, PCDH20, CYCS, DSCR8, IFRD1, AHR, YARS1, IPO5, LIG1

Transcription factor: ZNF282 (zinc finger protein 282)
